Organism: Homo sapiens
Source: Orphanet rare diseases and associated genes

Associated genes (1):
- KIF5A (kinesin family member 5A): disease-causing germline mutation(s), PMID:21623771

Disease: Autosomal dominant spastic paraplegia type 10
A rare, hereditary spastic paraplegia that can present as either a pure or complex phenotype. The pure form is characterized by lower limb spasticity, hyperreflexia and extensor plantar responses, presenting in childhood or adolescence. The complex form is characterized by the association with additional manifestations including peripheral neuropathy with upper limb muscle atrophy, moderate intellectual disability and parkinsonism. Deafness and retinitis pigmentosa have also been reported.
Identifier: ORPHA:100991
Parent terms: is a Pure or complex autosomal dominant spastic paraplegia; is a Rare syndromic intellectual disability without multiple congenital anomalies/dysmorphic syndrome
